Gene list: ECC12
Species: Homo sapiens
Database: Harmonizome dataset GDSC Cell Line Gene Expression Profiles
Description: A immortal human stomach-derived cell line cell that has the characteristics: Small cell gastrointestinal carcinoma showing creatine kinase-BB and aromatic L-amino-acid decarboxy. Cell growth is slow. (Cell Line Ontology, CLO_0050807)
Set type: cell line
Association: gene-cell line associations by differential expression of gene across cell lines
Measurement: gene expression by microarray

High expression (341):
GCA, GHRHR, ADH1A, GC, ACOT8, PALS2, POMP, DYNLL1, APOC1, BHMT, CPB1, CPA1, SCT, TMEM176A, CD99, MARCHF8, GPR88, MGAT4A, ENPP2, AGXT, TOMM40, APOE, MAN1C1, FFAR2, HOXA1,
TMX1, RCAN3, PAX4, PTER, ADH1B, GPR21, ONECUT1, MYH6, SLC22A8, HCFC2, RBM23, CUL4A, TBL1Y, ZNF37BP, POLE2, FOXJ1, SLC38A4, CA5A, TMEM176B, ROBO1, F9, DNALI1, POU4F2, SC5D, AMBP,
USP15, HOXA2, GCM1, KCNJ3, TEKT2, IDI1, CORO1C, SERPINA10, ITIH2, SUPT7L, F2, IFT52, CNTN1, TM4SF4, SERPINA1, BHMT2, TUBB2A, FKBP3, ALB, SERPINF2, SNX13, MATCAP2, L3MBTL1, ACF, TP53BP2,
APOA2, APOB, AGT, APOA1, SRP9, LRRC31, ZNF706, MMP11, ABCG5, NAALAD2, PDE11A, SCG2, SHOX2, FGF12, CELA3A, ECHDC3, MGAT2, PKD2L1, PRODH2, SLC7A2, HNF1A, GCKR, NXPE4, KNG1, GSTA1,
APOC3, LEPR, PSMC6, AKR7A3, ATP5IF1, KRT85, NEU2, EIF1B, ANXA13, NFASC, MINPP1, COL4A4, PDE3B, TRIM23, NSF, COA3, DNAJC8, ORMDL2, KCNH6, GRPR, F7, MRPS28, SEMA6A, PLXNA2, PEX19,
NDUFC2, ABCC6, TTR, AGBL2, MYOZ1, TF, TAF9, SMYD2, FBXW7, POGLUT2, IGF2, KCNH7, AGTR1, MST1, CHRD, GUCY2C, CFAP45, HNRNPH1, GABRG2, TOLLIP, APOH, MAN1A1, MAML3, GATA4, SLC38A3,
EIF1AY, FTL, RNF114, DPYD, F10, PSMD11, BLMH, USP9Y, SCG3, FKBP1B, YME1L1, TRHDE, SLC35G2, THPO, HMGCS2, CCDC82, NR2C1, GSTT2, PLN, PROC, PCSK2, RSPH14, H4C13, SYTL2, RABIF,
ASGR2, HIC1, DNMT3L, PTPRT, TAF2, PDGFA, FGA, CYRIA, HOXA9, KLHDC2, FGG, CHD7, CHGA, ATOH1, PTH, GUCA2B, PRMT5, HABP2, TRIM9, ELOVL6, TMEM11, KCNJ6, DIO1, ASCL1, PDZRN3,
CLPS, CRNN, FGB, ATAD2, GRIA2, NEK4, TTLL7, SDCCAG8, STRN3, GPATCH2, ASTN1, RPRM, NUDC, HMGN2, GDAP1, TMEM135, CPA3, DDI2, FOXD1, SCGN, KDM5D, NMT1, SOX5, RNASEH2A, BICRA,
ZDHHC4, ITIH1, TAT, KCNB2, ADH6, OXCT2, ANO2, MAK, RIDA, PDCD10, ARSB, NEMF, NOVA1, FOXA2, MYL6, KNL1, TMEM14A, CYP2A13, CYP2A7P1, UCP3, GLRB, PCID2, ADCY2, RIBC2, SPCS2,
CDK18, GATM, SNRPB, EIF2B3, GLDC, PGM5, NPAS3, ADGRL3, ASCC3, PRLR, DAD1, DLAT, AUH, SKAP2, SLC26A3, TOGARAM1, MPC2, EPB41L4B, CALM3, PDK4, PROZ, CLEC4M, GADD45A, RNF128, CDH12,
BRSK2, NPC1L1, TMEM70, ZNF211, COL2A1, SOCS2, ETNPPL, CLXN, RPL3L, AHSG, COCH, MEST, UNC93A, USPL1, SNX16, CHORDC1, GSDMB, GUCA2A, CHRND, ZBTB16, MCF2L2, KIAA0232, ATP2A2, PRSS2, PSMB2,
H2BC13, GRM8, NR0B2, SDS, HIGD1A, GYPE, KIF1B, TTC21B, TTTY15, IHH, VEGFD, SERPINI1, APOOL, CLDN14, IFNA10, CRHBP, ORM1, ARHGEF10L, TRPM6, PCDHA10, RPH3AL, MLLT10, LIPT1, CALCA, FXYD7,
DDX3Y, CHGB, SERPIND1, ALOX15, TPD52, MRPL20, KCND3, NOS1, PCDH11X, ETFB, UNC13B, BCL2L10, TPH1, LGALS13, SATL1, VIPR2

Low expression (137):
- ANKRD28 (ankyrin repeat domain 28)
- STAT2 (signal transducer and activator of transcription 2)
- RNMT (RNA guanine-7 methyltransferase)
- HINFP (histone H4 transcription factor)
- UFM1 (ubiquitin fold modifier 1)
- LPIN1 (lipin 1)
- VGLL4 (vestigial like family member 4)
- LYN (LYN proto-oncogene, Src family tyrosine kinase)
- EEF1D (eukaryotic translation elongation factor 1 delta)
- TMED2 (transmembrane p24 trafficking protein 2)
- TLN1 (talin 1)
- RHOF (ras homolog family member F, filopodia associated)
- CHSY1 (chondroitin sulfate synthase 1)
- VPS4B (vacuolar protein sorting 4 homolog B)
- KRT8P12 (keratin 8 pseudogene 12)
- TMSB10 (thymosin beta 10)
- SIRT3 (sirtuin 3)
- WDR1 (WD repeat domain 1)
- SLC75A1 (solute carrier family 75 member 1)
- MNT (MAX network transcriptional repressor)
- PGGHG (protein-glucosylgalactosylhydroxylysine glucosidase)
- CNPY3 (canopy FGF signaling regulator 3)
- ACTA2 (actin alpha 2, smooth muscle)
- PDE4A (phosphodiesterase 4A)
- POGK (pogo transposable element derived with KRAB domain)
- FAM117A (family with sequence similarity 117 member A)
- PPP1R3D (protein phosphatase 1 regulatory subunit 3D)
- RAPGEF6 (Rap guanine nucleotide exchange factor 6)
- GATA2 (GATA binding protein 2)
- CLIP1 (CAP-Gly domain containing linker protein 1)
- TRAPPC6A (trafficking protein particle complex subunit 6A)
- MVP (major vault protein)
- ARL6IP4 (ARF like GTPase 6 interacting protein 4)
- GAS7 (growth arrest specific 7)
- KCTD13 (potassium channel tetramerization domain containing 13)
- ADORA1 (adenosine A1 receptor)
- BICRAL (BICRA like chromatin remodeling complex associated protein)
- SLC3A2 (solute carrier family 3 member 2)
- COLGALT1 (collagen beta(1-O)galactosyltransferase 1)
- PARN (poly(A)-specific ribonuclease)
- API5 (apoptosis inhibitor 5)
- ZBTB3 (zinc finger and BTB domain containing 3)
- MICA (MHC class I polypeptide-related sequence A)
- CNN2 (calponin 2)
- FLNA (filamin A)
- STX6 (syntaxin 6)
- URGCP (upregulator of cell proliferation)
- EFCAB14 (EF-hand calcium binding domain 14)
- OGA (O-GlcNAcase)
- NEU1 (neuraminidase 1)
- RTF1 (RTF1 homolog, Paf1/RNA polymerase II complex component)
- COPG1 (coat protein complex I subunit gamma 1)
- MICOS10P1 (MICOS10 pseudogene 1)
- HDHD5 (haloacid dehalogenase like hydrolase domain containing 5)
- IFT27 (intraflagellar transport 27)
- ACBD4 (acyl-CoA binding domain containing 4)
- DUS2 (dihydrouridine synthase 2)
- ATP6V0A2 (ATPase H+ transporting V0 subunit a2)
- GMPPA (GDP-mannose pyrophosphorylase A)
- FOS (Fos proto-oncogene, AP-1 transcription factor subunit)
- TNPO3 (transportin 3)
- DIABLO (diablo IAP-binding mitochondrial protein)
- MBTD1 (mbt domain containing 1)
- CCDC15 (coiled-coil domain containing 15)
- DDX3X (DEAD-box helicase 3 X-linked)
- GBF1 (golgi brefeldin A resistant guanine nucleotide exchange factor 1)
- GM2A (ganglioside GM2 activator)
- NUDT4 (nudix hydrolase 4)
- GLRA3 (glycine receptor alpha 3)
- SAP30L (SAP30 like)
- ZYX (zyxin)
- PLEC (plectin)
- RALY (RALY heterogeneous nuclear ribonucleoprotein)
- H2BC12 (H2B clustered histone 12)
- PSMD9 (proteasome 26S subunit, non-ATPase 9)
- YKT6 (YKT6 vesicular SNARE protein)
- PKM (pyruvate kinase M1/2)
- CDK9 (cyclin dependent kinase 9)
- CAMKK2 (calcium/calmodulin dependent protein kinase kinase 2)
- DNASE2 (deoxyribonuclease 2, lysosomal)
- IER2 (immediate early response 2)
- HLA-DMB (major histocompatibility complex, class II, DM beta)
- ANAPC5 (anaphase promoting complex subunit 5)
- LY6E (lymphocyte antigen 6 family member E)
- TMC6 (transmembrane channel like 6)
- CHPF (chondroitin polymerizing factor)
- PHF20 (PHD finger protein 20)
- HBP1 (HMG-box transcription factor 1)
- CREG1 (cellular repressor of E1A stimulated genes 1)
- ZNF408 (zinc finger protein 408)
- ESM1 (endothelial cell specific molecule 1)
- GOT1 (glutamic-oxaloacetic transaminase 1)
- YPEL5 (yippee like 5)
- ASCC1 (activating signal cointegrator 1 complex subunit 1)
- MARK2 (microtubule affinity regulating kinase 2)
- PRRC2B (proline rich coiled-coil 2B)
- SEPTIN9 (septin 9)
- ERMAP (erythroblast membrane associated protein (Scianna blood group))
- CD81 (CD81 molecule)
- MMRN2 (multimerin 2)
- DDX42 (DEAD-box helicase 42)
- COQ6 (coenzyme Q6, monooxygenase)
- HK1 (hexokinase 1)
- HEMK1 (HemK methyltransferase 1, mitochondrial release factors N(5)-glutamine)
- CD9 (CD9 molecule)
- RALBP1 (ralA binding protein 1)
- UXT (ubiquitously expressed prefoldin like chaperone)
- IQGAP1 (IQ motif containing GTPase activating protein 1)
- RAB11B (RAB11B, member RAS oncogene family)
- CRIM1 (cysteine rich transmembrane BMP regulator 1)
- SLCO4A1 (solute carrier organic anion transporter family member 4A1)
- IL7 (interleukin 7)
- PELP1 (proline, glutamate and leucine rich protein 1)
- GNAS (GNAS complex locus)
- TEX264 (testis expressed 264, ER-phagy receptor)
- KCTD7 (potassium channel tetramerization domain containing 7)
- PFKFB3 (6-phosphofructo-2-kinase/fructose-2,6-biphosphatase 3)
- PSMB9 (proteasome 20S subunit beta 9)
- LGALS1 (galectin 1)
- IL1B (interleukin 1 beta)
- SMG1 (SMG1 nonsense mediated mRNA decay associated PI3K related kinase)
- CCNJL (cyclin J like)
- ADAP2 (ArfGAP with dual PH domains 2)
- C5AR1 (complement C5a receptor 1)
- RELA (RELA proto-oncogene, NF-kB subunit)
- ZFTRAF1 (zinc finger TRAF-type and ring finger containing 1)
- SF3B2 (splicing factor 3b subunit 2)
- DMXL1 (Dmx like 1)
- RGS19 (regulator of G protein signaling 19)
- PPFIBP2 (PPFIB scaffold protein 2)
- EPN2 (epsin 2)
- BTRC (beta-transducin repeat containing E3 ubiquitin protein ligase)
- DHX35 (DEAH-box helicase 35)
- DIP2C (DIP2 acetate--CoA ligase C (putative))
- AKAP13 (A-kinase anchoring protein 13)
- ST3GAL4 (ST3 beta-galactoside alpha-2,3-sialyltransferase 4)
- SH2D4A (SH2 domain containing 4A)
